neural crest cell fate commitment
Xenopus laevis, Gene Ontology annotations

The process in which a cell becomes committed to become a neural crest cell.

Identifier: GO:0014034
Parent terms: is a stem cell fate commitment; part of neural crest formation; part of neural crest cell differentiation
Child terms with annotated genes: neural crest cell fate specification (9)
Aspect: biological process
Evidence codes: IEA electronic annotation; IGI genetic interaction; IMP mutant phenotype; ISS sequence or structural similarity

Genes annotated directly (11):
- fgf8.L (fibroblast growth factor 8 L homeolog): acts upstream of or within, IMP PMID:18997112
- foxd3.L (forkhead box D3 L homeolog): acts upstream of or within, IMP PMID:11493569
- foxd3.S (forkhead box D3 S homeolog): acts upstream of or within, ISS
- pax3.L (paired box 3 L homeolog): acts upstream of or within, IMP PMID:15843410; IEA
- pax3.S (paired box 3 S homeolog): acts upstream of or within, IGI with zic1.S PMID:15843410; IMP PMID:15843410; IEA
- pax7.L (paired box 7 L homeolog): acts upstream of or within, IEA
- pax7.S (paired box 7 S homeolog): acts upstream of or within, IEA
- wnt8a.L (Wnt family member 8A L homeolog): acts upstream of or within, IMP PMID:18997112
- zic1.S (Zic family zinc finger 1 S homeolog): acts upstream of or within, IGI with pax3.S PMID:15843410; IMP PMID:15843410; IMP PMID:9739105
- zic2.L (Zic family member 2 L homeolog): acts upstream of or within, IMP PMID:9739105
- zic2.S (Zic family member 2 S homeolog): acts upstream of or within, ISS

Further genes annotated to more specific terms (9):
- fzd3.L (frizzled class receptor 3 L homeolog)
- irx1.L (iroquois homeobox 1 L homeolog)
- irx1.S (iroquois homeobox 1 S homeolog)
- meis1.S (Meis homeobox 1 S homeolog)
- pbx1.S (pre-B-cell leukemia homeobox 1 S homeolog)
- snai1.S (snail family zinc finger 1 S homeolog)
- snai2.L (snail family transcriptional repressor 2 L homeolog)
- snai2.S (snail family transcriptional repressor 2 S homeolog)
- wnt1.L (Wnt family member 1 L homeolog)
